# MS4A3

Organism: Homo sapiens
Source: Harmonizome dataset Pathway Commons Protein-Protein Interactions
Set type: interacting protein
Association: protein-protein associations from low-throughput or high-throughput protein-protein interaction data
Measurement: association by data aggregation

membrane-spanning 4-domains, subfamily A, member 3 (hematopoietic cell-specific). This gene encodes a member of the membrane-spanning 4A gene family. Members of this protein family are characterized by common structural features and similar intron/exon splice boundaries and display unique expression patterns among hematopoietic cells and nonlymphoid tissues. This family member likely plays a role in signal transduction and may function as a subunit associated with receptor complexes. The gene encoding this protein is localized to 11q12, among a cluster of related family members. Alternative splicing may result in multiple transcript variants; however, not all variants have been fully described. [provided by RefSeq, Jul 2008] (NCBI Entrez Gene Database, 932)

Genes (2):
CDK2, CDKN3

Link: http://www.ncbi.nlm.nih.gov/gene/932
